detection of oxidative stress
Arabidopsis thaliana, Gene Ontology annotations

The series of events in which a stimulus indicating oxidative stress is received and converted into a molecular signal.

Identifier: GO:0070994
Parent terms: is a response to oxidative stress
Aspect: biological process
Evidence codes: IDA direct assay

Genes annotated directly (1):
- SAL1 (SAL1 phosphatase-like protein): acts upstream of or within, IDA PMID:27432987
